Organism: Dictyostelium discoideum
Source: Gene Ontology annotations
Aspect: biological process
Evidence codes: IBA biological aspect of ancestor; IEA electronic annotation

Genes annotated directly (3):
- shmt2 (serine hydroxymethyltransferase): involved in, IEA; IBA
- agxt (alanine-glyoxylate aminotransferase): involved in, IBA
- shmt1 (serine hydroxymethyltransferase): involved in, IEA; IBA

GO term: glycine biosynthetic process
The chemical reactions and pathways resulting in the formation of glycine, aminoethanoic acid.
Identifier: GO:0006545
Synonyms: glycine anabolism; glycine biosynthesis; glycine formation; glycine synthesis
Parent terms: is a glycine metabolic process; is a serine family amino acid biosynthetic process; is a proteinogenic amino acid biosynthetic process
